Set: Oral cancer
Species: Homo sapiens
Database: Enrichr library Rare Diseases AutoRIF Gene Lists
Set type: genes associated with a disease
Resource: https://amp.pharm.mssm.edu/geneshot/

Genes (100):
- ABCB1 (ATP binding cassette subfamily B member 1)
- ABCG2 (ATP binding cassette subfamily G member 2 (JR blood group))
- ACCS (1-aminocyclopropane-1-carboxylate synthase homolog (inactive))
- AHR (aryl hydrocarbon receptor)
- ALK (ALK receptor tyrosine kinase)
- ANG (angiogenin)
- APC (APC regulator of Wnt signaling pathway)
- ARC (activity regulated cytoskeleton associated protein)
- ATG5 (autophagy related 5)
- ATM (ATM serine/threonine kinase)
- BAD (BCL2 associated agonist of cell death)
- BAX (BCL2 associated X, apoptosis regulator)
- BCL2 (BCL2 apoptosis regulator)
- BCR (BCR activator of RhoGEF and GTPase)
- BID (BH3 interacting domain death agonist)
- BRAF (B-Raf proto-oncogene, serine/threonine kinase)
- BRCA1 (BRCA1 DNA repair associated)
- BRCA2 (BRCA2 DNA repair associated)
- CA9 (carbonic anhydrase 9)
- CAD (carbamoyl-phosphate synthetase 2, aspartate transcarbamylase, and dihydroorotase)
- CASP3 (caspase 3)
- CASP8 (caspase 8)
- CCK (cholecystokinin)
- CCNB1 (cyclin B1)
- CCND1 (cyclin D1)
- CD163 (CD163 molecule)
- CD274 (CD274 molecule)
- CD34 (CD34 molecule)
- CD4 (CD4 molecule)
- CD44 (CD44 molecule (IN blood group))
- CD68 (CD68 molecule)
- CDH1 (cadherin 1)
- CDK4 (cyclin dependent kinase 4)
- CDKN2A (cyclin dependent kinase inhibitor 2A)
- CHIA (chitinase acidic)
- CIC (capicua transcriptional repressor)
- CRP (C-reactive protein)
- CTNNB1 (catenin beta 1)
- CXCR4 (C-X-C motif chemokine receptor 4)
- CYP19A1 (cytochrome P450 family 19 subfamily A member 1)
- CYP3A4 (cytochrome P450 family 3 subfamily A member 4)
- EGF (epidermal growth factor)
- EGFR (epidermal growth factor receptor)
- ERAS (ES cell expressed Ras)
- ERBB2 (erb-b2 receptor tyrosine kinase 2)
- ETV6 (ETS variant transcription factor 6)
- FAS (Fas cell surface death receptor)
- FGFR1 (fibroblast growth factor receptor 1)
- FLT3 (fms related receptor tyrosine kinase 3)
- FOXP3 (forkhead box P3)
- GAN (gigaxonin)
- HGF (hepatocyte growth factor)
- HP (haptoglobin)
- IL6 (interleukin 6)
- ITCH (itchy E3 ubiquitin protein ligase)
- JAK2 (Janus kinase 2)
- KIT (KIT proto-oncogene, receptor tyrosine kinase)
- KRAS (KRas proto-oncogene, GTPase)
- KY (kyphoscoliosis peptidase)
- MDM2 (MDM2 proto-oncogene)
- MKI67 (marker of proliferation Ki-67)
- MMP2 (matrix metallopeptidase 2)
- MMP9 (matrix metallopeptidase 9)
- MSC (musculin)
- MTOR (mechanistic target of rapamycin kinase)
- MVD (mevalonate diphosphate decarboxylase)
- MYC (MYC proto-oncogene, bHLH transcription factor)
- NANOG (Nanog homeobox)
- NODAL (nodal growth differentiation factor)
- NOTCH1 (notch receptor 1)
- NPS (neuropeptide S)
- NTRK3 (neurotrophic receptor tyrosine kinase 3)
- OSCAR (osteoclast associated Ig-like receptor)
- PCNA (proliferating cell nuclear antigen)
- PDCD1 (programmed cell death 1)
- PIK3CA (phosphatidylinositol-4,5-bisphosphate 3-kinase catalytic subunit alpha)
- POLE (DNA polymerase epsilon, catalytic subunit)
- PTEN (phosphatase and tensin homolog)
- PTGS2 (prostaglandin-endoperoxide synthase 2)
- REN (renin)
- RET (ret proto-oncogene)
- RHO (rhodopsin)
- SLN (sarcolipin)
- SOX2 (SRY-box transcription factor 2)
- SRC (SRC proto-oncogene, non-receptor tyrosine kinase)
- SRI (sorcin)
- SRM (spermidine synthase)
- STAT1 (signal transducer and activator of transcription 1)
- STAT3 (signal transducer and activator of transcription 3)
- TERT (telomerase reverse transcriptase)
- TG (thyroglobulin)
- TGFB1 (transforming growth factor beta 1)
- TLE5 (TLE family member 5, transcriptional modulator)
- TLR4 (toll like receptor 4)
- TNF (tumor necrosis factor)
- TP53 (tumor protein p53)
- VEGFA (vascular endothelial growth factor A)
- VIP (vasoactive intestinal peptide)
- VIT (vitrin)
- ZEB1 (zinc finger E-box binding homeobox 1)
